# WAY-309205

Organism: Homo sapiens
Source: Probes & Drugs

Targets (5):
- FTL (ferritin light chain): biochemical pActivity 4.75
- MAPT (microtubule associated protein tau): biochemical pActivity 4.7
- HTT (huntingtin): biochemical pActivity 4.45
- AMPC: biochemical pActivity 4.35
- HTR6 (5-hydroxytryptamine receptor 6): cellular pActivity 5.91
